# BACH1

Organism: Homo sapiens
Source: miEAA, miRTarBase mature

microRNAs (142):
- hsa-miR-5580-5p
- hsa-miR-548b-5p
- hsa-miR-142-3p
- hsa-miR-548j-5p
- hsa-miR-548ae-5p
- hsa-miR-4713-5p
- hsa-miR-4287
- hsa-miR-329-3p
- hsa-miR-3606-3p
- hsa-miR-188-3p
- hsa-miR-4703-3p
- hsa-miR-6765-3p
- hsa-miR-4644
- hsa-miR-8054
- hsa-miR-548au-5p
- hsa-miR-6514-5p
- hsa-miR-31-3p
- hsa-miR-548y
- hsa-miR-202-3p
- hsa-miR-513a-3p
- hsa-miR-455-3p
- hsa-miR-548s
- hsa-miR-6504-3p
- hsa-miR-190a-3p
- hsa-miR-6516-5p
- hsa-miR-557
- hsa-miR-466
- hsa-miR-3143
- hsa-miR-3941
- hsa-miR-548i
- hsa-miR-4719
- hsa-miR-302e
- hsa-miR-4500
- hsa-miR-548d-5p
- hsa-miR-8076
- hsa-miR-643
- hsa-miR-3622b-3p
- hsa-miR-5187-5p
- hsa-miR-302b-3p
- hsa-miR-8074
- hsa-miR-548aq-5p
- hsa-let-7i-5p
- hsa-miR-559
- hsa-miR-6871-5p
- hsa-miR-3680-3p
- hsa-miR-2115-3p
- hsa-miR-548ay-5p
- hsa-miR-548ad-5p
- hsa-miR-664a-5p
- hsa-miR-6867-3p
- hsa-miR-507
- hsa-miR-511-3p
- hsa-miR-548l
- hsa-miR-376a-2-5p
- hsa-miR-548w
- hsa-miR-496
- hsa-miR-4802-5p
- hsa-miR-3935
- hsa-miR-769-5p
- hsa-miR-548k
- hsa-miR-1260a
- hsa-miR-8485
- hsa-miR-185-5p
- hsa-let-7f-2-3p
- hsa-miR-155-5p
- hsa-miR-302d-3p
- hsa-let-7c-5p
- hsa-miR-539-5p
- hsa-miR-6728-5p
- hsa-let-7a-5p
- hsa-miR-6856-5p
- hsa-miR-3926
- hsa-miR-361-5p
- hsa-miR-3668
- hsa-miR-548as-5p
- hsa-miR-520f-3p
- hsa-miR-4685-3p
- hsa-miR-548o-5p
- hsa-miR-548ab
- hsa-miR-548ap-5p
- hsa-miR-4789-3p
- hsa-let-7g-5p
- hsa-miR-98-5p
- hsa-miR-7113-3p
- hsa-miR-543
- hsa-let-7d-5p
- hsa-miR-548ak
- hsa-miR-497-3p
- hsa-miR-3156-3p
- hsa-miR-513c-3p
- hsa-miR-372-3p
- hsa-miR-520e-3p
- hsa-miR-4324
- hsa-miR-4643
- hsa-miR-629-3p
- hsa-let-7f-5p
- hsa-miR-196b-5p
- hsa-miR-944
- hsa-let-7e-5p
- hsa-miR-4251
- hsa-miR-5011-5p
- hsa-miR-4280
- hsa-miR-4451
- hsa-miR-1260b
- hsa-miR-362-3p
- hsa-miR-20a-5p
- hsa-miR-302c-3p
- hsa-miR-548av-5p
- hsa-miR-520b-3p
- hsa-miR-548c-5p
- hsa-miR-4469
- hsa-miR-4458
- hsa-miR-520c-3p
- hsa-miR-520d-3p
- hsa-miR-1185-2-3p
- hsa-miR-302a-3p
- hsa-miR-520a-3p
- hsa-miR-196a-5p
- hsa-miR-3924
- hsa-miR-548a-5p
- hsa-miR-548am-5p
- hsa-miR-6758-5p
- hsa-miR-590-3p
- hsa-miR-548ar-5p
- hsa-miR-96-3p
- hsa-miR-125b-5p
- hsa-miR-450b-5p
- hsa-miR-6832-5p
- hsa-miR-373-3p
- hsa-miR-4306
- hsa-miR-4794
- hsa-miR-4666a-5p
- hsa-miR-603
- hsa-miR-5192
- hsa-let-7b-5p
- hsa-miR-3622a-3p
- hsa-miR-6516-3p
- hsa-miR-4301
- hsa-miR-548h-5p
- hsa-miR-1185-1-3p
- hsa-miR-580-3p
- hsa-miR-548bb-5p
